Organism: Homo sapiens
Source: ChEA3 tissue library, skin
Content: genes co-expressed with the factor in samples of this tissue

Co-expressed genes (300):
VWFP1, GIMAP1-GIMAP5, GRAP, EGFL7, AC009336.19, ECSCR, BMP6, VWF, ST3GAL4, CDH5, MFSD12, TMCC2, ROBO4, HMG20B, TIE1, HOXD4, APLN, MMRN1, TNFRSF14, TXNDC5, ICAM2, PDGFB, CABLES1, CITED1, RELN,
CLCN7, HHIP, FLT4, AMDHD2, MMP17, CYB561A3, CYGB, SFTPC, MSC, HOXB7, EFEMP1, MYLK2, GPAT4, SOX10, FAM53B, CETP, TEKTIP1, MAP3K11, TMEM235, SSTR4, WDR81, TBC1D16, CORO7, ANGPT2, RPS6KA2,
RPP25, GPR143, SLC4A2, KCNAB2, RAB32, HRH2, MFNG, PPP1R37, C8G, PRXL2B, ESM1, GIPC3, DPP7, BACE2, SOX18, SLC12A7, GJA4, SH2D3C, GPR146, VAT1, TTYH3, MLPH, DIPK1B, PDE2A, TM4SF18,
PLOD3, TMEM140, TAMALIN, FBXW5, GMPR, SLC37A1, ACADS, ABCA4, SLC1A4, UAP1L1, LLPAC-136A2.1, CLDN5, CTSF, DIPK2B, TBC1D7, TMEM88, HYAL2, PEPD, HPCAL1, WHRN, ITPKB, CAVIN2, SLC5A10, SLC6A8, HCRTR1,
NHLRC4, TTYH2, DIPK1C, CTSD, MICAL1, TPCN2, TSC22D4, ESAM, TRIM63, OCA2, OTOF, ZFYVE27, SNX8, IL17D, CDK2, MRPL44, AKT1, GPIHBP1, C19orf12, NAGLU, GJA3, TSPAN12, BMF, SLC23A2, RENBP,
C1orf115, MLANA, ERG, TRPV2, PPP1R12C, HCN2, PTCHD3, BCL6B, CCDC154, CCL3, RP11-28B23.1, LHX6, PTCRA, APOLD1, PECAM1, RAMP3, LZTS1, EDN1, NRTN, HOXD3, VSTM2B, PGAP6, RAMP2, GLMP, CRYL1,
CYP27A1, STXBP1, PIR, RP11-45H22.2, GYPC, STARD3, AC255361.1, BMX, DHH, FBLL1, NCS1, DMTN, NAPA, PSD2, PNMA6A, GIT1, RNPEPL1, ADCY6, ALPK3, SNCA, RP11-240G22.1, AC112198.1, C1orf216, TMEM240, HEXA,
FOXD3, CAPN3, TYRP1, HSF4, ITPK1, C1QTNF5, ATP10A, USF2, PLEKHM2, GIMAP8, CORO1B, ABR, RP11-56M3.1, SOX17, HACL2, DYSF, HOXB4, PROX1, FAM222A, CRACD, ENO2, EXOC3L1, FAM219A, PSAP, AP5B1,
LGI3, EPHX1, SHANK3, AFAP1L1, SCARB1, TBX2, SRRM3, CCM2L, VPS18, CEMP1, PARP10, SLC16A6, PTTG1IP, ABCD1, ATG4B, LGALS3, C2orf72, CFAP61, SELP, DIRAS1, CNPPD1, BAHCC1, HS1BP3, AP5Z1, HTR1B,
DBNDD1, PITPNM2, PARVB, BAIAP2L2, TMEM215, APBB1, ZBTB42, ATP6AP1, FAM124B, LGALS3BP, TUBB4A, KANK3, FERMT3, CENPB, RUNX3, MC1R, PPP2R5B, CTSZ, ARRDC2, RASIP1, KIAA0930, MIMS2, RP11-178C3.8, RAB5C, GRN,
ARPC1B, MGAT4B, RTN2, BBC3, USP35, SPATA25, RP11-403P17.5, PKN1, AGPAT2, RAB1B, MCRIP1, DGKQ, INPPL1, TFF3, IP6K1, S1PR1, PIM3, LRRC45, TRIM3, TAF6L, SGK1, ELAPOR2, FNDC10, PCDHGC3, TPRN,
NARF, FABP4, WFDC1, TP53I13, ACTR1A, MYCT1, IL3RA, ASB2, SHISA3, PIGQ, BMP4, EGLN2, RAP1GAP, UCK1, ABHD12, MACROD1, PELI3, PLSCR4, CCDC106, AC015688.3, DDB1, ATP1A1, ARHGDIA, SLC6A17, TFPT

Transcription factor: HOXD1 (homeobox D1)
